Organism: Homo sapiens
Source: miEAA, miRPathDB GO Biological process mature

microRNAs (9):
- hsa-miR-1226-5p
- hsa-miR-133a-3p
- hsa-miR-133a-5p
- hsa-miR-133b
- hsa-miR-200b-3p
- hsa-miR-200c-3p
- hsa-miR-203a-3p
- hsa-miR-6734-5p
- hsa-miR-6834-5p

microRNA set: regulation of podosome assembly
